Organism: Homo sapiens
Source: ChEA3 tissue library, endocrine glands
Content: genes co-expressed with the factor in samples of this tissue

Co-expressed genes (300):
TTC19, CTD-3088G3.8, RPL21P13, SRPK3, ZNF362, MED14, ZNF699, KIRREL2, UGT1A4, AC012454.4, AC006499.6, OR4L1, SERPINB13, CDKL4, CYP4F30P, MTND2P31, KARS1P3, RP5-1121H13.1, RP11-713H12.1, ATRIP, TBP, RP11-577H5.5, CNOT11, CCDC15, CASK,
CHAD, THEMIS, MTCO1P11, ASMT, TREX1, NAT16, CSMD1, RASGRP4, RPL7AP14, RP11-343C2.9, CAPN12, KRT26, RP4-775C13.1, AL645728.1, COMMD1, LSM6, ELMOD1, PMP2, TRAPPC4, GP5, RP11-452N17.1, VNN2, NCDN, ZNF835, PPIL4,
CEP44, VIPR2, BNIPL, TP53AIP1, RPL21P18, SLC6A14, CRABP2, KARS1, HOATZ, ZNF561, UPK3BL1, MVB12A, AKR1B10, WIZ, RRAS, KBTBD2, CEACAM5, RP11-407P2.1, CTB-50L17.14, SLC35A5, BRICD5, ANKDD1A, RP11-613M5.2, EFNA1, C11orf98,
EEF1AKMT3, CTD-2206N4.4, HNRNPA1P3, AP006285.1, AP006285.2, HNRNPUL1, CCDC171, RP5-1063M23.3, RND1, RP11-302B13.5, ASAH2B, LPCAT3, ELP3, PDCD6IPP2, SMAD5, BPIFB1, ACAA2, AC005154.7, VDAC2, ZNF558, GPR161, RNF141, BEST1, SRC, COX17,
MLST8, AC016582.2, RP11-730A19.5, EIF5AP2, COG8, PRMT8, MTND6P4, PCDHGA6, ZNG1F, ZMAT2, LRRC36, ZFP64, PSMF1, TMEM91, ZNF577, CLPX, FGD5P1, RPS3AP46, CYC1, NOP2, NEK10, CEBPA, MFN1, TCAF2, AGBL3,
DHX30, FBXL8, PSG5, TMEM105, PIP5KL1, RP11-267J23.1, CRYM, RPL21P7, RGS11, TMEM106A, PRORSD1P, LGALS3BP, PIP5K1B, CCNI2, KLF2P4, PGA3, RP11-1348G14.1, GTF2IP7, SCN2B, CROCCP2, PIH1D2, UBAP1, AC090498.1, NXNL2, PPP1R13B,
RP11-291L19.1, ALG9, NOVA2, SEC61G, IRAK4, PEX2, TMEM143, THAP6, MGRN1, SLC2A6, TBC1D10B, AC022210.2, GTPBP8, DAND5, MED24, DCUN1D2, TMEM117, ZNF85, RP11-402K9.1, FGD5, OLAH, RHBDF2, A2ML1, ADRA1A, ZNF90P3,
CCDC146, PLBD1, RIC8B, ADH7, PKD1L2, MX2, SHFL, LRRC10, SLC22A11, LDLRAD2, SFXN5, FCHO1, KHDRBS1, ATRAID, TMC2, RPS6P20, HSD17B1, NBR2, C19orf25, SKA1, PIGR, WDR31, P3H4, CEP68, POMP,
WARS2, APBA3, KRABD5, GLB1L3, AC009967.3, CCDC30, OGG1, ZNF208, ZNF707, INTS14, AP1S3, RHOXF2B, PLAC8, GART, DGCR5, TBR1, ST20, KBTBD12, ABCC6, THUMPD3, TBX4, TNFRSF10A, SEZ6, RRP7BP, KCP,
AC005251.3, SMARCC2, NEXN, EIF2S1, NEK5, ATP1A4, ARRB1, ZNF528, PDE6B, LARP4, ZNF286B, GUSBP1, PPP3CA, TRPM4, SLC60A2P1, PNO1, LRRFIP2, DOP1B, AGBL5, PPIAL4C, SNRPG, CLOCK, IL15, TCTN2, LAIR1,
TOP1, GPR37L1, ZNF254, LRRC37A5P, CCDC32, CCDC170, MS4A2, LRRN4CL, NIP7, RABL6, NIBAN3, TTC7B, DUSP19, SCUBE1, ETAA1, AMER2, CDH12, MTND4LP30, LRRC24, GHR, ZNF414, INPP5D, AMN1, BCL6, BDH1,
FAM76A, MYO18A, UBE2O, NEFH, FRMPD3, ODAD3, FABP2, FPR2, ARHGAP45, ST18, VPS53, MRPL48, SNX15, CEP20, WDR3, USP51, LRTM1, RRP1, PNPLA1, B3GALT1, KCTD3, POP4, ZNF251, STK38L, LRRC3

Transcription factor: SOX13 (SRY-box transcription factor 13)
